Gene set: stickler syndrome
Species: Homo sapiens
Database: Harmonizome dataset DISEASES Text-mining Gene-Disease Association Evidence Scores
Description: OMIM mapping confirmed by DO. [SN]. (Human Disease Ontology, DOID_0080046)
Set type: disease
Association: gene-disease associations from automated text-mining of biomedical literature
Measurement: association by text-mining

Genes (35):
COL2A1, COL11A1, COL11A2, COL11A2P1, COL9A1, COL9A2, HMX3, COL9A3, VCAN, PRG2, FZD4, PRPF3, PRPF8, TECTA, CNTN1, HAPLN1, COL5A2, OFD1, AADACL3, TACSTD2, RPS6KA3, PRPF31, CLPS, NRCAM, NR2E3,
KCNJ13, TBX1, NDP, CNTN2, SEMA3A, RPGR, FBN2, ABCC6, BEST1, LRP2
